# MAZ GM12878 HG19

Organism: Homo sapiens
Source: ChEA3, ENCODE ChIP-seq library
Content: genes bound by the factor in one ENCODE ChIP-seq experiment

Putative targets (1882):
AAMP, AARS1, ABCA5, ABCA7, ABCB9, ABCC5, ABCF2, ABHD11, ABHD14B, ABHD17A, ABHD17C, ABHD5, ABLIM3, ABT1, ACACA, ACADS, ACADSB, ACADVL, ACBD7, ACLY, ACO1, ACOX1, ACOX3, ACSF3, ACSL4,
ACTN1, ACTR10, ACVR1B, ADA, ADAM17, ADAM19, ADAR, ADGRA2, ADGRD1, ADH5, ADHFE1, ADPRS, AGAP2, AGBL2, AGL, AGO3, AGPAT4, AHSA2P, AICDA, AIMP2, AK9, AKAP9, AKIRIN1, AKIRIN2, AKR7A2,
AKTIP, ALAD, ALCAM, ALDOA, ALKBH2, ALKBH3, AMIGO1, ANAPC1, ANAPC10, ANAPC16, ANKEF1, ANKHD1, ANKHD1-EIF4EBP3, ANKMY1, ANKRA2, ANKRD10, ANKRD34A, ANKS1A, ANKS6, ANO3, ANO8, ANO9, AP1M1, AP1S3, AP3M1,
APBB3, APH1B, API5, AQP11, AQR, ARAP2, ARF6, ARFIP1, ARG2, ARHGAP30, ARHGAP33, ARID4A, ARL2, ARL2-SNX15, ARL5B, ARL8B, ARMC1, ARMC2, ARMC8, ARMC9, ARPC5L, ARRB2, ARRDC2, ARSG, ARV1,
ASAH2B, ASB3, ASL, ASNSD1, ASPSCR1, ATG10, ATG4C, ATIC, ATN1, ATOSA, ATP13A2, ATP1A1-AS1, ATP1A3, ATP2A2, ATP5F1D, ATP5F1E, ATP5IF1, ATP5MF, ATP5MF-PTCD1, ATP5MK, ATP5PO, ATP6AP1, ATP6V0C, ATP6V0E1, ATP6V1C1,
ATP6V1G1, ATP7A, ATXN7L1, AUH, AUTS2, AVL9, B3GALNT2, B3GNT6, B9D1, BACH2, BAK1, BBS1, BBS10, BBS4, BBS7, BCAN, BCDIN3D, BCL2A1, BCL2L11, BCL6, BCL7A, BCLAF1, BIRC3, BIRC5, BIVM,
BLMH, BMP8A, BMS1P4, BOLA1, BOLA3-DT, BPHL, BPNT2, BRD3OS, BRPF3, BRSK1, BSCL2, BSG, BSN-DT, BTBD6, BTD, BTK, BTRC, BUB1B, BUD23, CA2, CABYR, CACNB4, CADPS2, CALCRL, CAMK4,
CAMP, CAND2, CAPG, CAPN5, CARD16, CARS1, CARS2, CASP4, CASP9, CASTOR3P, CATSPER2P1, CBFA2T2, CC2D1A, CCDC102B, CCDC107, CCDC121, CCDC137, CCDC138, CCDC191, CCDC34, CCDC40, CCDC51, CCDC93, CCL22, CCNB1IP1,
CCND1, CCNJL, CCR1, CCT4, CCZ1B, CD19, CD200, CD244, CD27, CD300LB, CD320, CD55, CD80, CD82, CDC123, CDC27, CDC42EP5, CDCA4, CDIPT, CDK11A, CDK11B, CDK5RAP1, CDK5RAP3, CDK7, CDKAL1,
CDKN3, CEACAM21, CENPE, CENPK, CENPL, CENPW, CEP120, CEP126, CEP20, CEP290, CEP350, CEP41, CEP83, CERS5, CES2, CFAP251, CFAP58, CFAP70, CFAP97, CGRRF1, CHCHD2, CHCHD3, CHCHD6, CHD8, CHERP,
CHMP6, CHMP7, CHPF, CHRNA5, CHST2, CHST3, CIAO1, CIAO2B, CIBAR1-DT, CINP, CLASP2, CLCN7, CLEC16A, CLEC17A, CLIP1, CLN5, CLNS1A, CLTB, CLU, CMC1, CMPK2, CNBP, CNNM4, CNTROB, COA3,
COA4, COCH, COG3, COG6, COG8, COL4A5, COMMD2, COMMD4, COPS4, COPS5, COPS7B, COPS9, COQ5, COX6B1, CPOX, CPSF4, CRBN, CRIP1, CRK, CSGALNACT2, CSNK1G3, CST3, CTNNBIP1, CTNNBL1, CTNS,
CUEDC1, CUL7, CWC25, CXADR, CXXC4, CYB561D2, CYB5R1, CYB5R5, CYP2U1, CYRIB, CYSLTR1, DARS2, DCAF6, DCAF7, DCDC1, DCP2, DCTN2, DCTN5, DCUN1D4, DDB1, DDX12P, DDX19B, DDX20, DDX21, DDX23,
DDX24, DDX31, DDX39A, DDX46, DDX47, DECR2, DELE1, DENR, DEPDC1B, DEPDC4, DEPTOR, DFFA, DGAT1, DGCR2, DGCR6, DGCR6L, DGKE, DGKI, DHDH, DHFR, DHODH, DHRS1, DHRS11, DHX34, DHX37,
DHX38, DIDO1, DIPK1A, DIXDC1, DLEU1, DLGAP1-AS1, DLGAP5, DLL3, DMAC2L, DMRT2, DMWD, DNAH14, DNAJA3, DNAJC11, DNAJC16, DNAJC19, DNAJC21, DNAJC24, DNAJC8, DNAL4, DNASE1L1, DNM1, DNPEP, DNTTIP1, DOLPP1,
DPH3, DPH6, DPM3, DRC2, DSTYK, DUSP22, DXO, DYNC1H1, DYNC1LI2, DYNC2H1, DYNC2I2, DYNLT1, E2F5, EAF1, EAF2, ECHDC1, EDC3, EDC4, EEF1B2, EEF1D, EEF2, EFEMP2, EFNB1, EID1, EID2B,
EIF1, EIF2B3, EIF2S2, EIF3D, EIF3E, EIF3G, EIF3I, EIF3L, EIF4ENIF1, EIF4G3, ELAC1, ELAPOR1, ELMO2, ELMOD2, ELOVL4, EMB, EMP2, ENDOD1, ENGASE, ENO1, ENPP4, ENTPD5, ENTR1, ENY2, EOMES,
EPG5, EPHB1, EPS8, ERCC3, ERGIC3, ERI1, ERLEC1, ERMAP, ESCO1, ESPN, ETHE1, ETV7, EXOC3, EXOSC10, EXOSC3, EXOSC7, FADD, FAF2, FAHD2A, FAM120AOS, FAM120C, FAM151B, FAM167A, FAM174B, FAM43A,
FAM76A, FANCD2, FANCE, FANCL, FAR1, FASTK, FASTKD4, FASTKD5, FAU, FBH1, FBL, FBXL2, FBXL9P, FBXO21, FBXO34, FBXO43, FCF1, FCHO1, FCHO2, FCHSD1, FCMR, FDPS, FDX1, FECH, FEZ1,
FGF5, FHAD1, FHIP2A, FICD, FIG4, FITM2, FKBP15, FKBP1A, FKBP1A-SDCBP2, FKBPL, FLAD1, FLNB, FLT3LG, FMNL2, FMNL3, FNIP1, FOSL1, FOXK1, FOXK2, FOXRED2, FPGS, FPGT, FPGT-TNNI3K, FRA10AC1, FRG1,
FRMD8, FSCN1, FSD1, FUBP3, FUCA1, FUNDC1, FXYD5, G0S2, G2E3, GAD1, GALNT11, GALNT14, GAMT, GARS1, GATA3, GATAD2B, GATB, GBA2, GCC1, GDAP2, GDE1, GDF15, GDI1, GEMIN2, GET1,
GFM1, GGACT, GHDC, GJA3, GLB1L, GLCCI1, GLIPR1L2, GLMN, GLRX3, GLT1D1, GM2A, GMEB2, GMFB, GNA13, GNA15, GNAL, GNAQ, GNG10, GNG12, GOLGA8B, GOLIM4, GON4L, GPAA1, GPALPP1, GPAT4,
GPATCH4, GPHRA, GPHRB, GPM6A, GPN2, GPR108, GPR137B, GPR15, GPR65, GPRIN1, GPS2, GRAMD1C, GRHPR, GRWD1, GSEC, GSN, GSPT2, GSTA4, GSTK1, GSTM2, GSTZ1, GTF2A2, GTF2H5, GTF3C4, GTPBP4,
GUCY1B1, GUSB, GUSBP1, GXYLT1, H2AC11, H2AC25, H2AJ, H2BC9, H4C1, H4C9, H6PD, HAGH, HARS1, HAUS4, HAX1, HBS1L, HCFC2, HDAC10, HDHD2, HEATR5B, HEBP2, HECA, HECTD3, HELB, HELZ2,
HERC5, HES6, HEXA, HIGD2B, HLA-DQA1, HLX, HMG20B, HMGB1, HMGCL, HMGCS1, HMGN5, HMGXB3, HNRNPLL, HOMER3, HOOK2, HPS1, HPS3, HPS6, HS1BP3, HSD17B10, HSPA9, HSPBAP1, HYAL3, HYCC1, HYCC2,
ICE2, ID1, IDH3G, IDI1, IDS, IER5L, IFI30, IFRD2, IFT22, IFT38, IFT43, IFT46, IFT56, IFT70A, IGBP1, IKBIP, IKZF3, IL11RA, IL1RAP, IL2RG, IL4I1, ILDR1, IMPDH1, IMPDH2, ING5,
INPP5B, INSIG2, INTS3, INTS5, INVS, IP6K2, IPO4, IPO7, IQCC, IQCE, IQGAP3, IRF1, IRF2, IRF4, ISG15, ISM2, ITGAL, ITGB3, ITGB7, IWS1, JAK1, JMJD4, JMJD7, JMJD7-PLA2G4B, JPT1,
KANSL2, KAT2A, KAT7, KBTBD7, KCNA6, KCNJ11, KCNJ2-AS1, KCNK1, KCNN3, KCTD10, KCTD13, KCTD18, KCTD7, KDELR2, KDM3A, KDM4C, KDM5C, KHDC1, KHDC4, KIAA1586, KIDINS220, KIF13B, KIF20B, KIF23, KIF2C,
KIFC3, KIN, KLC1, KLHL25, KLHL3, KNL1, KRABD4, KREMEN2, KRTCAP2, KXD1, KYNU, LACTB, LAG3, LCA5, LETMD1, LGALS9, LHFPL5, LIMK2, LIMS1, LIN7C, LINC00115, LINC00235, LINC00240, LINC00467, LLGL1,
LLPH, LOH12CR2, LPAR1, LPCAT3, LRATD2, LRGUK, LRP11, LRP5, LRR1, LRRC25, LRRC27, LRRC40, LRRC49, LRRC59, LRRC61, LRRC8B, LRRIQ3, LRWD1, LSM14B, LSM4, LSM7, LTN1, LTO1, LY6E-DT, LY9,
LYAR, LYPLA2, LYRM4, LYSMD1, LYSMD2, MAD2L1BP, MAGEH1, MAL, MAN2B1, MAN2B2, MANBA, MANEA, MANF, MAP3K20, MAP3K7, MAP4K2, MAP4K3, MAPK15, MARK3, MARVELD2, MARVELD3, MAT2A, MAX, MBD3, MBOAT1,
MBTD1, MBTPS2, MCAT, MCIDAS, MCOLN1, MCRS1, MDH1, MEAK7, MECR, MED12L, MED15, MED18, MED23, MED25, MED30, MED4, MED7, MED8, MED9, MELK, MESD, METAP1D, METTL14, METTL15, METTL18,
METTL22, METTL2B, METTL5, METTL6, MEX3A, MFNG, MFSD12, MFSD6, MFSD6L, MGAT2, MGMT, MID1IP1, MIEN1, MINDY1, MINDY3, MIR1322, MIR148A, MIR150, MIR152, MIR196A1, MIR2110, MIR2861, MIR320C1, MIR3655, MIR3662,
MIR3917, MIR3928, MIR3939, MIR4515, MIR4665, MIR4710, MIR4750, MIR611, MIS18BP1, MIX23, MKNK1, MMAA, MMADHC, MNAT1, MNS1, MOB3B, MOGS, MON1B, MORC4, MOSPD1, MOSPD2, MPP1, MPV17, MRI1, MRM2,
MRPL10, MRPL20, MRPL24, MRPL30, MRPL36, MRPL38, MRPL39, MRPL43, MRPL45, MRPL45P2, MRPS10, MRPS12, MRPS14, MRPS15, MRPS16, MRPS17, MRPS18A, MRPS2, MRPS21, MRPS24, MRPS30, MRPS31, MRPS35, MRPS7, MRS2,
MSH2, MSL3, MSN, MSRB1, MTA2, MTARC2, MTFMT, MTG2, MTHFD1, MTMR8, MTR, MTX3, MUL1, MXD3, MXD4, MXI1, MYBL2, MYBPC2, MYH10, MYH7B, MYO1B, MYO5A, MYSM1, MZT1, NAA10,
NAA20, NAA40, NAE1, NAF1, NAGA, NANOS1, NAPA, NAPRT, NAT14, NAXE, NCBP1, NCDN, NCKAP5L, NCOR1, NCOR2, NDE1, NDFIP1, NDOR1, NDUFA1, NDUFA12, NDUFA13, NDUFA5, NDUFA6, NDUFAB1, NDUFAF1,
NDUFAF2, NDUFB4, NDUFB7, NDUFS8, NEDD4, NEK4, NEK5, NEK7, NELFA, NEMF, NEMP1, NEU1, NEXMIF, NFATC2IP, NFX1, NGRN, NHLRC4, NHP2, NIPAL3, NKAP, NKAPP1, NKX3-1, NLRC3, NLRP1, NME3,
NME5, NMI, NOB1, NOC2L, NOC3L, NOC4L, NOL7, NOM1, NOP53, NOTCH2NLA, NPHP4, NPM3, NPR1, NQO2, NR2C1, NR2C2AP, NRBP1, NRF1, NRM, NRROS, NSMCE1, NSMCE2, NSMF, NSUN3, NSUN5,
NSUN7, NT5C3A, NTN3, NUCLEOLIN, NUDT1, NUDT18, NUDT21, NUDT6, NUDT7, NUF2, NUP107, NUP160, NUP50, NUP85, NUP93, NXT1, OAS3, OCIAD2, ODC1, OFD1, OGA, OGDHL, OIP5, OIP5-AS1, OPTN,
ORMDL3, OS9, OSBPL11, OSCP1, OSR2, OSTC, OTUB2, OTUD3, OXR1, OXSM, P2RY11, P2RY8, P3H4, P4HB, PA2G4, PABIR2, PABIR3, PABPC1L, PACC1, PACRGL, PACSIN1, PAF1, PAFAH2, PALB2, PALM3,
PALS1, PAM, PAM16, PAPLN, PARN, PARS2, PBK, PBRM1, PCBD2, PCBP1-AS1, PCDHGC3, PCGF1, PCGF3, PCGF5, PCGF6, PCIF1, PCLAF, PCYT1A, PCYT2, PDCD10, PDCD2, PDCD7, PDHX, PDIA5, PDP2,
PDSS2, PDXDC2P, PDZD11, PDZD7, PEBP1, PECR, PEDS1, PEDS1-UBE2V1, PEG10, PEPD, PER1, PERP, PEX19, PEX3, PEX7, PFKM, PGBD4, PGRMC1, PHETA2, PHF2, PHKG2, PHYKPL, PI4K2A, PIAS4, PICK1,
PIDD1, PIGG, PIGK, PIGM, PIGT, PIH1D1, PIH1D2, PIK3C3, PIK3R3, PIK3R5, PIKFYVE, PIP4K2C, PIP5K1A, PITHD1, PITPNA, PKD2, PKMYT1, PLA2G4A, PLAG1, PLBD2, PLCB2, PLEK, PLEKHA2, PLEKHF1, PLEKHF2,
PLEKHM1P1, PLEKHM3, PLIN2, PLPBP, PLPP3, PLPP6, PM20D2, PMFBP1, PML, PMM1, PMPCA, PMPCB, PMS2P3, PMS2P5, PNPLA7, PNPO, POC1A, PODXL, POFUT2, POGLUT2, POLD1, POLDIP2, POLH, POLQ, POLR1E,
POLR1H, POLR2C, POLR2F, POLR2G, POLR2J2, POLR3C, POMT2, PON1, POP1, PPCDC, PPCS, PPFIA1, PPIE, PPIH, PPM1B, PPM1K, PPP1CC, PPP1R2, PPP1R8, PPP2R1A, PPP2R1B, PPP2R3A, PPP3CC, PPP4R1, PPP6C,
PRAME, PRDX2, PRDX3, PRDX6, PREP, PRIMPOL, PRKAA1, PRKAG1, PRKN, PRKRIP1, PRMT7, PRMT9, PROCR, PRORSD1P, PROSER1, PRPF19, PRPS2, PRR13, PRR5, PRR7, PRRG4, PRSS30P, PSMA5, PSMA6, PSMB6,
PSMC5, PSMD10, PSMD12, PSMD4, PSMD5, PSMD9, PSMG1, PSTPIP1, PTAR1, PTCD2, PTCH1, PTDSS2, PTGES, PTOV1, PTPN23, PTRH2, PWP1, PXK, PYCR3, PYGL, PYROXD2, QARS, RAB11FIP2, RAB28, RAB2B,
RAB30, RAB32, RAB36, RAB38, RAB3C, RAB3D, RAB42, RAB8A, RAB8B, RABGGTA, RABGGTB, RABL2A, RABL3, RAD18, RAD51AP2, RAD9A, RALBP1, RALGAPB, RALGPS1, RALGPS2, RANGAP1, RARA, RARS1, RASA1, RASAL2,
RASGEF1B, RASGRP4, RASL10B, RASSF1, RASSF6, RBL1, RBM11, RBM17, RBM19, RBM4, RBMS2, RBMX, RBSN, RCBTB1, RCC1, RCHY1, RCN2, RDX, REEP2, RELL2, RENBP, REPS1, RERG, RETSAT, RFC5,
RFX3, RGMB, RHBDF2, RHEBL1, RHOH, RHOT2, RIN3, RIPK2, RIPK3, RIPOR1, RIT1, RLF, RMDN3, RNF10, RNF113A, RNF114, RNF130, RNF144A, RNF144B, RNF166, RNF167, RNF168, RNF185, RNF207, RNF215,
RNF26, RNGTT, RNPEPL1, RNU11, ROGDI, RORB, RPA2, RPAP1, RPAP2, RPL10A, RPL11, RPL13, RPL13A, RPL13AP5, RPL22L1, RPL23, RPL36, RPL36A, RPL36A-HNRNPH2, RPL37, RPL38, RPL41, RPL9, RPLP0, RPP30,
RPPH1, RPRD1B, RPS10, RPS10-NUDT3, RPS15, RPS19, RPS19BP1, RPS21, RPS24, RPS26, RPS27, RPS29, RPS3, RPS6, RPS6KA1, RPS6KA4, RPTOR, RPUSD2, RPUSD4, RRP1, RRP15, RRP1B, RRP36, RSL1D1, RSL24D1,
RSPH14, RSRC1, RSRC2, RSU1, RTCA, RTKN2, RTL8A, RTL8C, RTN3, RTN4IP1, RUBCN, RUNDC3A, RUSC1, S1PR5, SAFB2, SAMM50, SAR1A, SARAF, SASS6, SAT1, SAYSD1, SBNO2, SCAF1, SCAMP2, SCAMP3,
SCAND2P, SCFD2, SCLY, SCNN1B, SDAD1, SDF2, SDHC, SDR42E1, SEC11C, SEC13, SEC14L1, SEC14L2, SEC22A, SEC22B, SEC23IP, SEC24C, SEC61A2, SEL1L3, SELENOK, SELENOO, SELENOS, SENP1, SEPTIN6, SEPTIN7P2, SERINC3,
SERPINB1, SESN2, SESTD1, SETD1B, SETD2, SETDB1, SETX, SEZ6, SF1, SF3B5, SH2B3, SH2D2A, SH3BGRL2, SHARPIN, SHISAL2A, SHLD2, SHPRH, SIDT1, SIGLEC17P, SIL1, SIRT4, SKAP1, SKIC8, SKP2, SLAMF7,
SLC16A6, SLC16A9, SLC19A1, SLC1A1, SLC22A5, SLC25A12, SLC25A17, SLC25A44, SLC25A46, SLC25A5, SLC29A2, SLC2A3, SLC30A1, SLC30A5, SLC30A6, SLC31A2, SLC35A2, SLC35E2B, SLC36A1, SLC38A6, SLC38A7, SLC46A3, SLC48A1, SLC4A11, SLC4A2,
SLC4A8, SLC6A9, SLC7A5P1, SLC7A5P2, SLC7A6OS, SLC7A7, SLC9A6, SLC9A7, SLF1, SLFN11, SLX9, SMAD1, SMAD4, SMC4, SMC5, SMS, SNAI3, SNHG11, SNHG12, SNHG20, SNHG3, SNHG6, SNIP1, SNORA57, SNORD104,
SNORD77, SNRNP40, SNRNP48, SNRPB, SNRPD1, SNURF, SNX11, SNX13, SNX14, SNX16, SNX2, SNX24, SNX5, SOCS4, SOCS5, SOCS6, SOWAHA, SOWAHD, SPAG16, SPAG5, SPAG8, SPATA13, SPATA24, SPATA6, SPATA7,
SPC24, SPG21, SPIN2B, SPOCK1, SPPL2B, SPR, SPRY4, SPRYD4, SPSB1, SPTAN1, SREBF2, SREK1IP1, SRF, SRP68, SRP9, SRPK1, SRRT, SRSF11, SRXN1, SSBP4, SSH3, SSR1, SSR3, ST3GAL5, STAG3L4,
STAT6, STIL, STIM2, STK17B, STK25, STK36, STRADB, STRN4, STUB1, STX10, STX18, STX4, STYK1, STYXL1, SUCLG1, SUGP1, SUMF1, SUMO3, SUPT3H, SURF2, SUZ12, SWT1, SYNGAP1, SYTL1, SYTL2,
TAB3, TACO1, TAF10, TAF11, TAF13, TAF15, TAF1C, TAF9B, TAGAP, TALDO1, TAOK2, TARDBP, TATDN2, TAX1BP3, TBC1D10C, TBC1D12, TBC1D13, TBC1D20, TBC1D24, TBCA, TBCCD1, TBCE, TBCEL, TBX1, TBXAS1,
TCEA1, TCF7L2, TCN2, TCP11, TELO2, TENT2, TERF1, TERF2, TESK2, TET1, TEX2, TGFBRAP1, THADA, THAP11, THAP2, THAP6, THAP9, THOC1, THOC2, THSD1P1, TIMM8B, TIMMDC1, TIMP1, TINF2, TIPIN,
TK1, TKFC, TLCD5, TM9SF1, TM9SF2, TMBIM1, TMC4, TMCC3, TMCO4, TMED2, TMED3, TMEM117, TMEM120B, TMEM126A, TMEM128, TMEM132A, TMEM143, TMEM14A, TMEM161A, TMEM165, TMEM167A, TMEM169, TMEM175, TMEM183A, TMEM183BP,
TMEM184B, TMEM185A, TMEM185B, TMEM186, TMEM203, TMEM214, TMEM223, TMEM231, TMEM234, TMEM54, TMEM72-AS1, TMEM97, TMF1, TMLHE, TNFRSF11A, TNFRSF12A, TNFRSF17, TNFRSF25, TNFSF9, TNIP2, TNPO2, TNRC6B, TOB2P1, TOM1L1, TOMM20,
TOMM22, TOMM5, TONSL, TOP1MT, TOR1A, TOR1B, TP53TG1, TPCN1, TPD52L1, TPP1, TPP2, TPR, TPT1, TRAF3IP2-AS1, TRAFD1, TRAIP, TRAPPC12, TRAPPC4, TRIM33, TRIM35, TRIM44, TRIM61, TRMT10B, TRMT10C, TRMT1L,
TRMT44, TRNP1, TSEN2, TSFM, TSHZ2, TSN, TSNAX, TSNAX-DISC1, TSPAN17, TSPYL2, TSPYL5, TTC1, TTC12, TTC27, TTC28-AS1, TTC29, TTC3, TTC5, TTF1, TUBA1C, TUBA8, TUBG2, TUBGCP3, TUFT1, TUSC2,
TUT1, TWF2, TXLNB, TXNDC11, TXNL4A, TYW1B, TYW2, TYW3, UBA1, UBA52, UBA6-DT, UBE2A, UBE2C, UBE2D1, UBE2D2, UBE2E2, UBE2O, UBE2W, UBE3C, UBE3D, UBE4A, UBFD1, UBOX5, UBP1, UBR4,
UBTD2, UBXN6, UCK1, UFM1, UFSP2, UGGT1, ULK3, UNC50, UNKL, UPF1, UPF3B, UQCRB, UQCRC1, URM1, UROS, USE1, USF3, USO1, USP13, USP14, USP2, USP39, USP51, USP6NL, UTP11,
UTP14A, UTP20, UTP23, UTP25, VAMP1, VAMP3, VAT1, VCPIP1, VMP1, VPS13D, VPS28, VPS29, VPS33A, VPS4B, VPS54, VRK1, VTA1, VWA1, VWA8, WAPL, WAS, WASHC2C, WASHC5, WBP2NL, WDFY1,
WDHD1, WDR17, WDR19, WDR35, WDR47, WDR59, WDR82, WDR83OS, WDR93, WFDC3, WHRN, WIF1, WNT11, WRAP73, XBP1, XIST, XKR8, XPC, XPO4, XRCC4, YBEY, YBX1, YIPF2, YIPF6, YJU2,
YJU2B, YKT6, YOD1, YTHDC2, YTHDF3, YWHAG, ZBED5, ZBED8L, ZBP1, ZBTB3, ZBTB4, ZBTB42, ZBTB49, ZCCHC10, ZCCHC18, ZCCHC4, ZDHHC23, ZDHHC24, ZFAND1, ZFAND5, ZFAT, ZFHX2, ZFPL1, ZKSCAN1, ZMPSTE24,
ZMYM4, ZNF136, ZNF138, ZNF154, ZNF17, ZNF174, ZNF180, ZNF205, ZNF211, ZNF221, ZNF222, ZNF224, ZNF225, ZNF227, ZNF23, ZNF233, ZNF235, ZNF25, ZNF264, ZNF275, ZNF286A, ZNF292, ZNF331, ZNF333, ZNF343,
ZNF346, ZNF35, ZNF395, ZNF408, ZNF417, ZNF419, ZNF426, ZNF431, ZNF44, ZNF443, ZNF445, ZNF493, ZNF501, ZNF510, ZNF512, ZNF525, ZNF528, ZNF530, ZNF559-ZNF177, ZNF568, ZNF572, ZNF576, ZNF585B, ZNF593, ZNF594,
ZNF597, ZNF599, ZNF600, ZNF614, ZNF619, ZNF680, ZNF687, ZNF700, ZNF709, ZNF724, ZNF737, ZNF738, ZNF746, ZNF747, ZNF772, ZNF774, ZNF780B, ZNF781, ZNF79, ZNF8, ZNF805, ZNF837, ZNF841, ZNF844, ZNF845,
ZNF846, ZNHIT6, ZP3, ZPR1, ZRSR2, ZSCAN23, ZYX
